# mRNA export from nucleus

Organism: Mus musculus
Source: Gene Ontology annotations
Aspect: biological process
Evidence codes: IBA biological aspect of ancestor; IDA direct assay; IEA electronic annotation; IMP mutant phenotype; ISO sequence orthology; ISS sequence or structural similarity; NAS non-traceable author statement

The directed movement of mRNA from the nucleus to the cytoplasm.

Genes annotated directly (28):
- Casc3 (exon junction complex subunit): involved in, NAS PMID:11532962
- Ddx25 (DEAD box helicase 25): involved in, IDA PMID:16968703
- Eif4a3 (eukaryotic translation initiation factor 4A3): involved in, NAS PMID:11532962; ISO
- Eif4a3l1 (eukaryotic translation initiation factor 4A3 like 1): involved in, ISO
- Eif4a3l2 (eukaryotic translation initiation factor 4A3 like 2): involved in, ISO
- Eif4e (eukaryotic translation initiation factor 4E): involved in, IMP PMID:11500381; IDA PMID:8577715
- Fmr1 (fragile X messenger ribonucleoprotein 1): involved in, IDA PMID:31340148; IEA; ISO
- Fyttd1 (forty-two-three domain containing 1): involved in, IEA; ISS; IBA; ISO
- Hnrnpa2b1 (heterogeneous nuclear ribonucleoprotein A2/B1): involved in, ISS; ISO; IEA
- Magoh (mago homolog, exon junction complex core component): involved in, NAS PMID:11532962; IEA; ISO
- Magohb (mago homolog B, exon junction complex core component): involved in, NAS PMID:11532962
- Mettl14 (methyltransferase 14, N6-adenosine-methyltransferase subunit): acts upstream of or within, ISO
- Mettl3 (methyltransferase 3, N6-adenosine-methyltransferase complex catalytic subunit): acts upstream of or within, ISO
- Ncbp1 (nuclear cap binding protein subunit 1): involved in, IEA; ISS; IBA; ISO
- Ncbp2 (nuclear cap binding protein subunit 2): involved in, IBA; IEA
- Nup133 (nucleoporin 133): involved in, IEA; ISO; ISS PMID:11684705
- Nup155 (nucleoporin 155): acts upstream of or within, IMP (occurs in cardiac muscle cell; occurs in atrium cardiac muscle) PMID:19070573
- Nup160 (nucleoporin 160): involved in, IDA PMID:11684705; ISO
- Nup214 (nucleoporin 214): acts upstream of or within, IMP (occurs in epiblast cell) PMID:8896451 | involved in, IEA; ISO
- Rbm15b (RNA binding motif protein 15B): involved in, IDA PMID:19586903
- Rbm8a (RNA binding motif protein 8a): involved in, NAS PMID:11532962; ISO
- Sarnp (SAP domain containing ribonucleoprotein): involved in, ISS; IEA; ISO
- Srsf3 (serine and arginine-rich splicing factor 3): involved in, ISS; IEA; ISO
- Thoc1 (THO complex 1): involved in, ISS; IBA; IEA; ISO
- Thoc3 (THO complex 3): involved in, IEA; IBA; ISO
- Thoc5 (THO complex 5): involved in, ISS; IBA; ISO
- Xpo1 (exportin 1): involved in, IMP PMID:31340148
- Ythdc1 (YTH domain containing 1): involved in, ISS; IEA; ISO

Genes annotated directly: involved in, IBA (5):
- Alyreffm10 (Aly/REF export factor family member 10)
- Mcm3ap (minichromosome maintenance complex component 3 associated protein)
- Nup85 (nucleoporin 85)
- Tpr (translocated promoter region, nuclear basket protein)
- Nup88 (nucleoporin 88)

Genes annotated directly: involved in, IEA (5):
Nxf7, Eny2, Gle1, Sem1, Nxf2

Genes annotated directly: involved in, IBA; ISO (4):
Alyreffm3, Alyreffm1, Alyref2, Alyref

Genes annotated directly: involved in, IEA; ISO (7):
- Thoc2 (THO complex 2)
- Nxt1 (NTF2-related export protein 1)
- Thoc2l (THO complex subunit 2-like)
- Nxf1 (nuclear RNA export factor 1)
- Ncbp3 (nuclear cap binding subunit 3)
- Chtop (chromatin target of PRMT1)
- Nxf3 (nuclear RNA export factor 3)

Genes annotated directly: involved in, IBA; IEA; ISO (5):
- Ddx39a (DEAD box helicase 39a)
- Ddx39b (DEAD box helicase 39b)
- Nup107 (nucleoporin 107)
- Thoc6 (THO complex 6)
- Thoc7 (THO complex 7)

Complexes and other annotated entities (2):
- Exon junction core complex, Magoh variant: involved in, NAS PMID:11532962
- Exon junction core complex, Magohb variant: involved in, NAS PMID:11532962

Further genes annotated to more specific terms (11):
- Nxt2 (nuclear transport factor 2-like export factor 2)
- Iws1 (IWS1, SUPT6 interacting protein)
- Zc3h11d (zinc finger CCCH-type containing 11D)
- Nup93 (nucleoporin 93)
- Pabpn1 (poly(A) binding protein, nuclear 1)
- Pcid2 (PCI domain containing 2)
- Ran (RAN, member RAS oncogene family)
- Rasl2-9 (RAS-like, family 2, locus 9)
- Zc3h11a (zinc finger CCCH type containing 11A)
- Poldip3 (polymerase (DNA-directed), delta interacting protein 3)
- Ddx19a (DEAD box helicase 19a)

Identifier: GO:0006406
Synonyms: mRNA export from cell nucleus; mRNA export out of nucleus; mRNA transport from nucleus to cytoplasm; mRNA-nucleus export
Parent terms: is a RNA export from nucleus; is a mRNA transport; part of gene expression
Child terms with annotated genes: poly(A)+ mRNA export from nucleus (23); mRNA export from nucleus in response to heat stress (2)
